Organism: Mus musculus
Source: Gene Ontology annotations
Aspect: biological process
Evidence codes: IBA biological aspect of ancestor; IEA electronic annotation; ISO sequence orthology; ISS sequence or structural similarity

Genes annotated directly (4):
- Htr1d (5-hydroxytryptamine (serotonin) receptor 1D): involved in, ISO
- Htr2b (5-hydroxytryptamine (serotonin) receptor 2B): involved in, ISS; IEA; ISO
- Ptger3 (prostaglandin E receptor 3 (subtype EP3)): involved in, IBA; ISO
- Tacr2 (tachykinin receptor 2): involved in, ISO; IEA

Further genes annotated to more specific terms (1):
- Scn11a (sodium channel, voltage-gated, type XI, alpha)

GO term: intestine smooth muscle contraction
A process in which force is generated within smooth muscle tissue, resulting in a change in muscle geometry. This process occurs in the intestine. Force generation involves a chemo-mechanical energy conversion step that is carried out by the actin/myosin complex activity, which generates force through ATP hydrolysis. The intestine is the section of the alimentary canal from the stomach to the anal canal. It includes the large intestine and small intestine.
Identifier: GO:0014827
Parent terms: is a phasic smooth muscle contraction; is a gastro-intestinal system smooth muscle contraction
Child terms with annotated genes: small intestine smooth muscle contraction (1)
